# Glaucoma

Organism: Homo sapiens
Source: Harmonizome dataset DisGeNET Gene-Disease Associations
Set type: disease
Association: gene-disease associations curated from genetic association studies
Measurement: genetic association by data aggregation from genome-wide association and other genetic association studies

An ocular disease, occurring in many forms, having as its primary characteristics an unstable or a sustained increase in the intraocular pressure which the eye cannot withstand without damage to its structure or impairment of its function. The consequences of the increased pressure may be manifested in a variety of symptoms, depending upon type and severity, such as excavation of the optic disk, hardness of the eyeball, corneal anesthesia, reduced visual acuity, seeing of colored halos around lights, disturbed dark adaptation, visual field defects, and headaches. (Dictionary of Visual Science, 4th ed). Increased pressure in the eyeball due to obstruction of the outflow of aqueous humor. (Experimental Factor Ontology, EFO_0000516)

Genes (962):
ABCA1 ABCA4 ABCB1 ABCB6 ABCC1 ABCC4 ABO ACE ACE2 ACHE ACOT7 ACOXL ACTB ACTBL2 ACTG1 ACTG2 ACVR1 ADAMTS10 ADAMTS16 ADAMTS17 ADAMTS3 ADAMTSL1 ADAMTSL3 ADAR ADCY10
ADCYAP1 ADRB1 ADRB2 AFAP1 AGBL2 AGBL5 AGER AGK AGT AGTR1 AHI1 AHR AICDA AIM2 AKR1B1 AKR1C3 AKR1C4 AKT1 ALB ALDH1A1 ALDH7A1 ALPI ALPP AMD1 AMT
ANAPC1 ANGPT1 ANGPT2 ANGPTL7 ANKH ANKLE2 ANTXR1 ANXA3 ANXA5 AP2B1 APBB2 APCS APEX1 APLN APLNR APOC3 APOE APP APRT AQP1 AQP4 AQP9 ARFGEF1 ARHGEF12 ARHGEF18
ARHGEF7 ARID2 ARL2BP ARL3 ARL6 ARSB ARSD ARVCF ASAH1 ASAH2 ASB10 ASCC1 ASCC2 ATF2 ATOH7 ATP10A ATR ATRIP ATXN2 AXL B3GALNT2 B3GAT3 B3GLCT B3GNT1 B4GALT3
BAD BAK1 BAX BAZ1B BBS1 BBS2 BBS5 BCHE BCL2 BCL2L1 BCOR BDNF BECN1 BEST1 BEX3 BGLAP BICC1 BIRC6 BMP2 BMP4 BNIP1 BRCA1 BTC BTNL2 BUB1
BUB1B BUB3 C14orf39 C1QBP C3 C4BPA CA12 CA2 CA4 CA9 CACNA1C CACNA2D1 CADM2 CADPS CALCA CALCRL CAMP CANT1 CAPG CARD10 CARD14 CASP3 CAT CAV1 CAV2
CBS CCBE1 CCDC22 CCDC28B CCHCR1 CCL16 CCL2 CCL4 CCL4L1 CCL4L2 CCN2 CCND2 CCR2 CD163 CD38 CD40 CD46 CD47 CDC7 CDH1 CDH5 CDHR1 CDK9 CDKN1A CDKN1B
CDKN2A CDKN2B CDSN CDX2 CEBPB CEBPD CENPE CEP152 CEP57 CERKL CFAP418 CHDH CHEK2 CHM CHRDL1 CHST14 CHST3 CIAO3 CISD2 CISH CLCN2 CLDN5 CLIP2 CLN3 CLRN1
CLU CNGA1 CNGB1 CNR1 CNTF CNTN4 CNTNAP2 CNTNAP4 COCH COL11A1 COL15A1 COL18A1 COL1A1 COL2A1 COL3A1 COL4A1 COL5A1 COL5A2 COL8A1 COL8A2 COMT COX7B COX8A CP CPAMD8
CPAP CPLANE1 CPNE1 CRB1 CREB1 CREBBP CRISP2 CRMP1 CRPPA CRX CRYAA CRYAB CRYBB2 CSF2 CST3 CSTA CTSD CUX1 CXADR CXCL5 CXCL6 CXCL8 CXCR3 CYBA CYBB
CYGB CYP1A1 CYP1B1 CYP27A1 CYP2B6 CYP2C19 CYP2D6 CYP2J2 CYP46A1 DAG1 DAPK2 DBH DBN1 DCLK1 DCLRE1B DCN DDIT3 DDX20 DDX3X DENR DERA DGKD DHCR7 DHDDS DHRS9
DHX38 DLG2 DMXL1 DNAJC24 DNASE1L3 DNLZ DNM1L DOCK3 DOK5 DPM2 DPYSL5 EBF1 EBP EDN1 EDN2 EDNRA EDNRB EFEMP1 EGFR EGR1 EIF2D ELAVL2 ELK3 ELN ELOVL5
ELP4 EP300 EPHB1 EPHB6 EPO EPOR ERG ESCO2 ESR1 ESR2 ETS1 EXOC2 EYS F9 FAAH FAM161A FANCF FARS2 FAS FASLG FASTKD1 FAT4 FBLN1 FBLN5 FBLN7
FBN1 FBXO32 FDXR FGF2 FHL5 FKRP FKTN FLNA FLNB FLOT1 FLT4 FMNL2 FN1 FNDC3B FOXC1 FOXC2 FOXD3 FOXE3 FOXO1 FOXP3 FREM2 FRS2 FSCN2 FST FUT7
FUT8 FZD4 FZR1 GABPA GALC GAS1 GAS7 GBA2 GDF15 GDNF GJA1 GJB3 GJB4 GJD2 GLA GLB1 GLCCI1 GMDS GMPPB GNAQ GNAS GORASP1 GP1BB GPATCH3 GPHA2
GPR151 GPR158 GPRC5C GPRC5D GPRC6A GRIN2B GSN GSTK1 GSTM1 GSTM2 GSTM3 GSTP1 GSTT1 GTF2I GTF2IRD1 GUCA1B GUCY1A1 GZF1 HAS2 HBB HCAR1 HCAR2 HCCS HDAC1 HDAC6
HDAC8 HERC2 HES1 HEYL HGSNAT HIF1A HIRA HK2 HLA-A HLA-DPA1 HLA-DQB1 HLA-DRB1 HNF4A HPGDS HPSE HPSE2 HSD11B1 HSD17B7 HSP90AA1 HSP90B1 HSPA14 HSPA1A HSPA1B HSPA4 HSPA5
HSPB1 HSPB2 HSPB3 HSPD1 HTR1A HYAL3 IAPP ICA1 IDH3A IDH3B IDUA IFIH1 IFNA1 IFNA13 IFNG IFT140 IFT172 IFT88 IGF1 IGF2 IGFALS IL10 IL17A IL17B IL18
IL1A IL1B IL1RN IL2 IL20 IL20RB IL21 IL22 IL22RA1 IL2RA IL38 IL6 IL7 IL9 IMPDH1 IMPG2 INPP5B ISG20 ITGA4 ITGA5 ITGAM ITGAV ITIH4 ITPR3 JMJD1C
KDR KDSR KERA KIAA1549 KIF11 KIZ KLHL7 KMT2A LAMA4 LAMC2 LARGE1 LCN2 LDLR LGALS1 LGALS14 LGALS7 LGALS7B LGALS9 LGR4 LGR6 LGTN LHCGR LIMK1 LINGO1 LMO7
LMX1B LOX LOXL1 LOXL2 LPA LPAR3 LPP LRAT LRRC8A LTBP2 LTBP3 MADD MAGEC3 MAGEE1 MAGT1 MAK MAOA MAP1LC3A MAP1LC3B MAP3K1 MAP3K5 MAP3K8 MAPK10 MAPK3 MAPK8
MAPK9 MAPT MARCHF1 MARCHF8 MARCHF9 MARCKSL1 MAS1 MASP1 MBL2 MBP MECOM MERTK MFAP1 MFGE8 MFN2 MFRP MGLL MGP MINDY4 MLXIP MMP1 MMP12 MMP2 MMP3 MMP9
MMRN1 MPO MPP7 MRGPRX1 MRGPRX3 MRGPRX4 MRTFB MT-CO1 MT-CO2 MT-CYB MT-ND2 MT1A MT1B MT1E MT1F MT1G MT1H MT1M MT1X MTHFD1 MTHFR MTMR2 MTNR1A MTOR MUTYH
MVB12B MYLIP MYLK MYOC MZB1 NAA10 NANOS2 NCK2 NDP NDUFB11 NEDD9 NEFL NEK2 NF1 NFATC3 NFE2L2 NFKB1 NFKB2 NGB NGF NGFR NHS NIPBL NLRC4 NLRP3
NMB NMNAT3 NOD2 NOS2 NOS3 NPHS1 NPPA NPPC NR2E3 NR3C1 NRF1 NRG2 NRL NSMCE3 NTF3 NTF4 NTM NTRK1 NTRK2 NUFIP2 NXF1 OAS3 OCRL OFD1 OGG1
OGN OLFM2 OPA1 OPTC OPTN OVOL2 OXER1 P2RX7 P2RY6 PADI2 PAH PAK5 PARP1 PAX6 PBX1 PCARE PCLAF PCNT PCOLCE2 PDE5A PDE6A PDE6B PDE6G PDE7B PDGFC
PDGFRB PDIA5 PDIK1L PDK1 PEX1 PEX10 PEX11B PEX12 PEX13 PEX14 PEX16 PEX19 PEX2 PEX26 PEX3 PEX5 PEX6 PGF PHLDA2 PIK3C2A PIK3CA PIK3CB PIK3CD PIK3CG PIK3R1
PITX2 PKD2L1 PKHD1 PLA2G4A PLB1 PLCE1 PLEKHA7 PLG PLK4 PLOD1 PLXDC2 PLXNA2 PMEL PMM2 POLG POMGNT1 POMGNT2 POMK POMT1 POMT2 PON1 POSTN POTEM POU6F2 PPARG
PPID PPIF PRCD PRDM5 PRDX2 PRDX6 PRG4 PRKAA1 PRKAG2 PRNP PROM1 PRPF3 PRPF31 PRPF4 PRPF6 PRPF8 PRPH2 PRSS55 PRSS56 PSD PTCH1 PTCH2 PTCHD3 PTEN PTGER2
PTGER3 PTGFR PTGS1 PTGS2 PTK2B PTPN11 PTPN22 PTPN9 PTPRB PTPRJ PUS1 PXDN PYCR1 RAD21 RAMP2 RAN RAPGEF5 RARB RASA1 RBBP8 RBFOX1 RBP1 RBP3 RDH12 RECQL4
REEP6 RELA RFC2 RGR RHO RHOA RHOD RIGI RIMS1 RIPK1 RLBP1 RLN2 RNASE3 RNASEH2A RNASEH2B RNASEH2C ROCK1 ROCK2 ROM1 ROS1 RP1 RP2 RP9 RPE65 RPGR
RPGRIP1 RPN2 RPS19 RREB1 RS1 RTCA RUNX1T1 RXYLT1 S100B S1PR2 SAA2 SAG SALL1 SAMHD1 SART3 SBF2 SCAPER SCGB1A1 SDR9C7 SEC14L2 SEC24C SELE SELENBP1 SEMA3A SEMA4A
SEMA6A SERPINA1 SERPINA3 SERPINE1 SERPINF1 SETD5 SFRP1 SH2D1A SH3PXD2B SHBG SIGMAR1 SIRT1 SIX1 SIX6 SKIC2 SKIC3 SLC12A9 SLC1A1 SLC1A3 SLC23A1 SLC23A2 SLC25A4 SLC4A10 SLC4A4 SLC6A2
SLC7A14 SLC7A7 SLCO2A1 SLCO6A1 SMAD3 SMAD4 SMC1A SMC3 SNCA SNCG SND1 SNRNP200 SOAT1 SOD1 SOD2 SPAG11A SPAG11B SPARC SPATA7 SPINK1 SPOCK1 SPP1 SPRR2A SPZ1 SQSTM1
SRBD1 SRD5A3 SRL SRPX SRSF3 SRY STAT3 STIP1 STUB1 SUFU SULT1E1 SYT1 TAC3 TAF8 TAP1 TAP2 TBC1D20 TBK1 TBL2 TBPL1 TBX1 TDRD7 TEK TFAP2B TFRC
TGFB1 TGFB2 TGFB3 TGFBR1 TGFBR3 TGM2 TH THBS1 THBS2 THSD7A TIMP1 TIMP2 TIMP3 TIMP4 TLR2 TLR4 TLX2 TMCO1 TMEM181 TMEM182 TMEM98 TMTC2 TNF TNFRSF12A TNFRSF1B
TNFSF14 TNNT1 TNNT3 TOPORS TOR1AIP1 TP53 TP53BP2 TP63 TPX2 TRAIP TREX1 TRIM44 TRIP13 TRPC5 TRPM3 TRPM5 TTC8 TTR TUB TUG1 TULP1 TXN TXNIP TXNRD2 TYR
TYRP1 UFD1 UROD USH2A USO1 USP9X UTRN VAV2 VAV3 VCAN VDR VEGFA VEGFC VHL VTN VWF WASHC5 WDR36 WFS1 WLS WNK1 WNK2 WT1 WWTR1 XPR1
XRCC1 XYLT1 YAP1 YARS2 ZEB1 ZFPM2 ZNF408 ZNF410 ZNF469 ZNF513 ZP4 ZSWIM6

Link: https://www.disgenet.org/browser/0/1/0/C0543982
